# viral release from host cell

Organism: Mus musculus
Source: Gene Ontology annotations
Aspect: biological process
Evidence codes: IEA electronic annotation; ISO sequence orthology

The dissemination of mature viral particles from a host cell, e.g. by cell lysis or the budding of virus particles from the cell membrane.

Genes annotated directly (1):
- Chmp3 (charged multivesicular body protein 3): involved in, IEA

Genes annotated directly: involved in, ISO (6):
Rab7 Trim31 Trim25 Pcx Trim62 Vapb

Genes annotated directly: involved in, IEA; ISO (8):
Cav2, Chmp2a, Chmp2b, Ddb1, Tsg101, Vapa, Vps37b, Vps4a

Further genes annotated to more specific terms (8):
Chmp7, Chmp5, Vps4b, Arl8b, Chmp1b, Chmp6, Chmp1a, Chmp4c

Identifier: GO:0019076
Synonyms: release of virus from host; viral exit; viral release; viral shedding; virus exit from host cell
Parent terms: is a viral process; is a exit from host cell; part of viral life cycle
Child terms with annotated genes: non-lytic viral release (12)
